Relations of Homo sapiens KCTD9P3 in curated interaction databases, through Pathway Commons

KCTD9P3 interacts with CUL3 (BioGRID) [PMID 21145461].